Compound: PD005079
Species: Homo sapiens
Database: Probes & Drugs

Targets (12):
- HDAC1 (histone deacetylase 1): biochemical pActivity 5.17
- HDAC9 (histone deacetylase 9): biochemical pActivity 5.17
- HDAC4 (histone deacetylase 4): inhibitor; biochemical pActivity 7.84
- HDAC5 (histone deacetylase 5): biochemical pActivity 5.17
- HDAC2 (histone deacetylase 2): biochemical pActivity 5.17
- HDAC3 (histone deacetylase 3): biochemical pActivity 6.52
- HDAC8 (histone deacetylase 8): biochemical pActivity 5.17
- HDAC6 (histone deacetylase 6): inhibitor; biochemical pActivity 5.66; cellular pActivity 5.35
- HDAC7 (histone deacetylase 7): biochemical pActivity 7.86
- HDAC11 (histone deacetylase 11): biochemical pActivity 5.17
- HDAC10 (histone deacetylase 10): inhibitor; biochemical pActivity 4.72
- NCOR1 (nuclear receptor corepressor 1): cellular pActivity 7.86
